# neuromuscular synapse degeneration

Organism: Mus musculus
Source: Mouse Genome Informatics, Mammalian Phenotype annotations of single-gene genotypes

retrogressive impairment of function or destruction of the membrane to membrane contact of a motor axon and a muscle myofiber that is responsible for the transmission of nerve impulses

Genes whose perturbation gives this phenotype (2):
- Mdga2 (MAM domain containing glycosylphosphatidylinositol anchor 2): Mdga2<Tg(Prnp-PFN1*G118V)838Kiaei>/Mdga2<+> PMID:28040732
- Gars1 (glycyl-tRNA synthetase 1): Gars1<Nmf249>/Gars1<+> PMID:16982418

Identifier: MP:0014603
Synonyms: neuromuscular junction degeneration; NMJ degeneration
Parent terms: is a abnormal neuromuscular synapse morphology
